# Hematopoietic Stem cell - Bone Marrow

Organism: Homo sapiens
Source: Enrichr library HuBMAP ASCTplusB augmented 2022
Set type: marker genes of a cell type
Resource: https://hubmapconsortium.github.io/ccf-asct-reporter/

Genes (106):
- AIF1 (allograft inflammatory factor 1)
- ANGPT1 (angiopoietin 1)
- ANO10 (anoctamin 10)
- ANXA3 (annexin A3)
- ARHGAP32 (Rho GTPase activating protein 32)
- AVP (arginine vasopressin)
- B4GALT6 (beta-1,4-galactosyltransferase 6)
- BACE2 (beta-secretase 2)
- BEND4 (BEN domain containing 4)
- BEND7 (BEN domain containing 7)
- BEX1 (brain expressed X-linked 1)
- C1orf198 (chromosome 1 open reading frame 198)
- CACHD1 (cache domain containing 1)
- CALN1 (calneuron 1)
- CAPN5 (calpain 5)
- CD34 (CD34 molecule)
- CDC42EP4 (CDC42 effector protein 4)
- CDK20 (cyclin dependent kinase 20)
- CHRDL1 (chordin like 1)
- COL18A1 (collagen type XVIII alpha 1 chain)
- CPXM1 (carboxypeptidase X, M14 family member 1)
- CRYGD (crystallin gamma D)
- CSF3R (colony stimulating factor 3 receptor)
- CYSTM1 (cysteine rich transmembrane module containing 1)
- DNAH10 (dynein axonemal heavy chain 10)
- DNAJA4 (DnaJ heat shock protein family (Hsp40) member A4)
- DYTN (dystrotelin)
- DZIP1L (DAZ interacting zinc finger protein 1 like)
- EIF5A2 (eukaryotic translation initiation factor 5A2)
- ERG (ETS transcription factor ERG)
- FAM30B (family with sequence similarity 30 member B)
- FAM30C (family with sequence similarity 30 member C)
- FBN1 (fibrillin 1)
- FBN2 (fibrillin 2)
- FSTL3 (follistatin like 3)
- GAS2L3 (growth arrest specific 2 like 3)
- GPRASP3 (G protein-coupled receptor associated sorting protein family member 3)
- GUCY1A1 (guanylate cyclase 1 soluble subunit alpha 1)
- GUCY1B1 (guanylate cyclase 1 soluble subunit beta 1)
- HJURP (Holliday junction recognition protein)
- HLF (HLF transcription factor, PAR bZIP family member)
- HOPX (HOP homeobox)
- IER3 (immediate early response 3)
- IKZF4 (IKAROS family zinc finger 4)
- IL4R (interleukin 4 receptor)
- INPP4B (inositol polyphosphate-4-phosphatase type II B)
- ITGA9 (integrin subunit alpha 9)
- KHDRBS3 (KH RNA binding domain containing, signal transduction associated 3)
- KLF5 (KLF transcription factor 5)
- LDLRAD3 (low density lipoprotein receptor class A domain containing 3)
- LIN7A (lin-7 cell polarity scaffold A)
- LRRC70 (leucine rich repeat containing 70)
- LTBP1 (latent transforming growth factor beta binding protein 1)
- MAP1LC3A (microtubule associated protein 1 light chain 3 alpha)
- MECOM (MDS1 and EVI1 complex locus)
- MFAP4 (microfibril associated protein 4)
- MICAL2 (microtubule associated monooxygenase, calponin and LIM domain containing 2)
- MMRN1 (multimerin 1)
- MPL (MPL proto-oncogene, thrombopoietin receptor)
- MYCN (MYCN proto-oncogene, bHLH transcription factor)
- MYO5C (myosin VC)
- NACC2 (NACC family member 2)
- NPR3 (natriuretic peptide receptor 3)
- NRIP1 (nuclear receptor interacting protein 1)
- NXF3 (nuclear RNA export factor 3)
- PBX1 (PBX homeobox 1)
- PCOLCE2 (procollagen C-endopeptidase enhancer 2)
- PEAR1 (platelet endothelial aggregation receptor 1)
- PHETA2 (PH domain containing endocytic trafficking adaptor 2)
- PLPPR2 (phospholipid phosphatase related 2)
- PRDM16 (PR/SET domain 16)
- PROM1 (prominin 1)
- PRSS57 (serine protease 57)
- PSRC1 (proline and serine rich coiled-coil 1)
- PTGS2 (prostaglandin-endoperoxide synthase 2)
- PTX3 (pentraxin 3)
- PVR (PVR cell adhesion molecule)
- RAB27B (RAB27B, member RAS oncogene family)
- RNF217 (ring finger protein 217)
- ROBO4 (roundabout guidance receptor 4)
- S100Z (S100 calcium binding protein Z)
- SCML1 (Scm polycomb group protein like 1)
- SELL (selectin L)
- SGIP1 (SH3GL interacting endocytic adaptor 1)
- SLC22A15 (solute carrier family 22 member 15)
- SLC22A4 (solute carrier family 22 member 4)
- SLC8A3 (solute carrier family 8 member A3)
- SMARCD3 (SWI/SNF related BAF chromatin remodeling complex subunit D3)
- SMIM24 (small integral membrane protein 24)
- SPINK2 (serine peptidase inhibitor Kazal type 2)
- SVOPL (SVOP like)
- SYTL4 (synaptotagmin like 4)
- TESPA1 (thymocyte expressed, positive selection associated 1)
- TLCD3A (TLC domain containing 3A)
- TLN2 (talin 2)
- TLR4 (toll like receptor 4)
- TMIGD2 (transmembrane and immunoglobulin domain containing 2)
- TNS1 (tensin 1)
- TRBC2 (T cell receptor beta constant 2)
- TRPC1 (transient receptor potential cation channel subfamily C member 1)
- TSPAN18 (tetraspanin 18)
- VWF (von Willebrand factor)
- WDFY3 (WD repeat and FYVE domain containing 3)
- ZC3H12C (zinc finger CCCH-type containing 12C)
- ZNF334 (zinc finger protein 334)
- ZNF354C (zinc finger protein 354C)
